Organism: Saccharomyces cerevisiae S288C
Source: Saccharomyces Genome Database phenotype annotations

Genes whose perturbation gives this phenotype (1):
- URE2 (glutathione peroxidase): null, classical genetics, Increased accumulation at 15 h time point PMID:34152451

Phenotype: chemical compound accumulation: increased (hexadecenoic acid)
Parent terms: is a chemical compound accumulation: increased
